Organism: Mus musculus
Source: miEAA, miRTarBase mature

microRNAs (3):
mmu-miR-33-5p, mmu-miR-181a-5p, mmu-miR-324-3p

microRNA set: Zzef1
